Gene set: JHOM-1
Species: Homo sapiens
Database: Enrichr library DepMap CRISPR GeneDependency CellLines 2023
Set type: genes whose CRISPR knockout reduces the fitness of a cancer cell line
Resource: https://depmap.org/

Genes (243):
AAAS, ACTR5, ADPGK, AIFM1, ALG10B, ALX3, AMY2A, ANKRD11, APC, APOOL, ARMC5, ARPP19, ASF1A, ASPM, ATG9A, ATMIN, ATP6V0E1, ATP7A, ATXN10, BAP1, BARD1, BAZ1B, BLTP2, BRCA1, BRD2,
CARM1, CCDC12, CCS, CDC42SE1, CDK13, CDK5RAP3, CDK6, CDYL, CENPP, CENPX, CEP131, CEPT1, CFDP1, CHTF18, CHTF8, CIRSR, CIT, CKS2, CNEP1R1, CNIH4, CNN2, COIL, CTAGE9, CTDNEP1, DLGAP5,
DNAJA1, DPH1, DPH2, DSCC1, DUSP22, DYNC1LI1, E2F1, EAF1, EDC4, EFR3A, EGLN1, EPG5, ESCO2, EXO1, EXOC8, FAAP20, FASN, FBLIM1, FERMT2, FOLH1, GATAD2A, GJA3, GLRX3, GMNN, GPATCH1,
GPI, GTSE1, H3C11, HAPLN2, HASPIN, HEXIM1, HSF1, HSP90AA1, HUS1, ICE2, INTS10, INTS14, INTS15, IREB2, ITGAV, KATNB1, KCTD10, KDELR1, KDM5C, KIF18B, KIF2C, KIFC1, KLF16, KRT33A, KRTAP10-9,
LAMTOR4, LARP4, LCE3A, LENG1, LEO1, LMNB1, LSM12, LSM14A, LST1, MAEA, MAFG, MANF, MBTPS2, MED10, MED25, MIX23, MMGT1, MOG, MYO1H, MZT2A, NAA35, NACA2, NASP, NCOA4, NDE1,
NFATC2IP, NFE2L2, NFRKB, NSMCE1, NSMCE2, NUP35, NUP58, OR1E2, PABIR1, PALB2, PAX8, PCNT, PCNX3, PDCD6IP, PDCL, PDZK1IP1, PHF12, PIK3R4, PKN2, PNISR, PNKP, POLE3, POLR1G, PPA2, PPIH,
PRAMEF18, PRDM10, PRDX1, PRKAR2A, PSMG1, PSRC1, PTAR1, PTBP1, PTK2, PXN, RAB18, RANBP1, RASA4, RB1CC1, RBM33, RELA, RFC1, RGPD4, RHOA, RMI2, RNF168, RPP25L, RPRD2, RRAGA, RREB1,
RSAD1, RTTN, SCAF8, SCARF1, SCNM1, SCYL1, SETD5, SFTA2, SLC25A28, SLC25A37, SNRNP48, SNRPA, SOCS3, SPAG5, SPTSSA, SQSTM1, SSR2, STARD7, STX4, STXBP3, SUCO, SUPT3H, SUPT7L, TACC3, TADA2A,
TAF1D, TAPT1, TCERG1, TEN1, TGIF1, TIPARP, TLN1, TMPO, TNNT2, TNPO1, TOR2A, TRAF2, TRIM61, TSLIG3B, TSPYL5, UBA5, UBE2H, UBE2S, UBE4B, UCHL5, UFL1, UFM1, USP14, VCF2, VPS16,
VPS4A, VPS4B, WAC, WDR26, WDR44, WDR73, XRCC2, XYLT2, YTHDF2, ZC3H13, ZFC3H1, ZFP36L1, ZFX, ZNF143, ZNF468, ZNF511, ZNF593, ZZZ3
